Organism: Homo sapiens
Source: Probes & Drugs

Targets (8):
- CASP1 (caspase 1): biochemical pActivity 4.15
- CTSC (cathepsin C): biochemical pActivity 6.23
- CTSH (cathepsin H): biochemical pActivity 6.19
- CTSK (cathepsin K): biochemical pActivity 7.3
- CTSL (cathepsin L): biochemical pActivity 6.25
- CTSS (cathepsin S): biochemical pActivity 6.98
- CTSV (cathepsin V): biochemical pActivity 4.15
- CTSZ (cathepsin Z): biochemical pActivity 6.5

Compound: ML092 Analog
